Organism: Caenorhabditis elegans
Source: TargetScan Worm 6.2
Method: predicted from conserved seed matches in 3' UTRs; 8mer sites are usually the strongest, then 7mer-m8 and 7mer-A1

Predicted targets with a conserved site (20):
- cgh-1 (ATP-dependent RNA helicase cgh-1)
- sad-1 (Serine/threonine kinase SAD-1)
- mig-39 (HAT C-terminal dimerization domain-containing protein;Zinc finger BED domain-containing protein 39)
- cyc-1 (Cytochrome c domain-containing protein)
- F18C5.10 (uncharacterized protein)
- lin-31 (Protein lin-31)
- pugs-6 (BPTI/Kunitz inhibitor domain-containing protein)
- cbp-1 (Protein cbp-1)
- egl-8 (1-phosphatidylinositol 4,5-bisphosphate phosphodiesterase;1-phosphatidylinositol 4,5-bisphosphate phosphodiesterase beta egl-8;Phosphoinositide phospholipase C)
- snf-6 (Sodium-dependent acetylcholine transporter)
- gpx-4 (Glutathione peroxidase)
- tra-1 (Sex-determining transformer protein 1)
- ras-1 (R-RAS related)
- lec-2 (32 kDa GBP;Galectin)
- unc-2 (Voltage-dependent calcium channel type A subunit alpha-1)
- mlc-1 (Myosin regulatory light chain 1)
- ncx-3 (Calx-beta domain-containing protein)
- gpb-1 (Guanine nucleotide-binding protein subunit beta-1;WD_REPEATS_REGION domain-containing protein)
- hlh-11 (Helix-loop-helix protein 11)
- tmem-184 (Transmembrane protein 184B)

microRNA family (representative): cel-miR-4812
